Set: sulfotransferase activity (GO:0008146)
Species: Danio rerio
Database: FishEnrichr library GO Molecular Function 2018
Set type: genes annotated to a Gene Ontology molecular function

Genes (32):
- chst1 (carbohydrate sulfotransferase 1)
- chst14 (carbohydrate sulfotransferase 14)
- chst2a (carbohydrate sulfotransferase 2a)
- chst2b (carbohydrate sulfotransferase 2b)
- chst3a (carbohydrate sulfotransferase 3a)
- chst3b (carbohydrate sulfotransferase 3b)
- chst6 (carbohydrate sulfotransferase 6)
- chst7 (carbohydrate sulfotransferase 7)
- hs2st1a (heparan sulfate 2-O-sulfotransferase 1a)
- hs2st1b (heparan sulfate 2-O-sulfotransferase 1b)
- hs6st3b (heparan sulfate 6-O-sulfotransferase 3b)
- si:ch73-62b13
- sult1st1 (sulfotransferase family 1, cytosolic sulfotransferase 1)
- sult1st2 (sulfotransferase family 1, cytosolic sulfotransferase 2)
- sult1st3 (sulfotransferase family 1, cytosolic sulfotransferase 3)
- sult1st5 (sulfotransferase family 1, cytosolic sulfotransferase 5)
- sult1st6 (sulfotransferase family 1, cytosolic sulfotransferase 6)
- sult1st7 (sulfotransferase family 1, cytosolic sulfotransferase 7)
- sult1st8 (sulfotransferase family 1, cytosolic sulfotransferase 8)
- sult1st9 (sulfotransferase family 1, cytosolic sulfotransferase 9)
- sult2st1 (sulfotransferase family 2, cytosolic sulfotransferase 1)
- sult2st2 (sulfotransferase family 2, cytosolic sulfotransferase 2)
- sult2st3 (sulfotransferase family 2, cytosolic sulfotransferase 3)
- sult3st1 (sulfotransferase family 3, cytosolic sulfotransferase 1)
- sult3st2 (sulfotransferase family 3, cytosolic sulfotransferase 2)
- sult3st3 (sulfotransferase family 3, cytosolic sulfotransferase 3)
- sult3st4 (sulfotransferase family 3, cytosolic sulfotransferase 4)
- sult6b1 (sulfotransferase family, cytosolic, 6b, member 1)
- tpst1 (tyrosylprotein sulfotransferase 1)
- tpst1l (tyrosylprotein sulfotransferase 1, like)
- tpst2 (tyrosylprotein sulfotransferase 2)
- usta (uronyl 2-sulfotransferase a)
